Organism: Gallus gallus
Source: Gene Ontology annotations
Aspect: biological process
Evidence codes: IEA electronic annotation

Genes annotated directly (1):
- CCNT2 (cyclin T2): involved in, IEA

GO term: late viral transcription
The transcription of the final group of viral genes of the viral life cycle, following middle transcription, or where middle transcription doesn't occur, following early transcription. Involves the transcription of genes encoding structural proteins.
Identifier: GO:0019086
Parent terms: is a viral transcription
